# cell cycle DNA replication

Organism: Xenopus tropicalis
Source: Gene Ontology annotations
Aspect: biological process
Evidence codes: ISS sequence or structural similarity

The DNA-dependent DNA replication that takes place as part of the cell cycle.

Genes annotated directly: acts upstream of or within, ISS (5):
mcm5, mcm4, mcm6.2, mcm2, mcm7

Further genes annotated to more specific terms (10):
lig1 gins1 cdc45 cdt1 rad51 donson pola1 mcm6 zmcm3 dna2

Identifier: GO:0044786
Parent terms: is a DNA-templated DNA replication; is a cell cycle process
Child terms with annotated genes: nuclear DNA replication (13); cell cycle DNA replication initiation (4); DNA strand elongation involved in cell cycle DNA replication (1); cell cycle DNA replication maintenance of fidelity (1)
